Organism: Mus musculus
Source: Enrichr library MGI Mammalian Phenotype 2017
Set type: genes associated with a phenotype

Genes (54):
- Abca1 (ATP-binding cassette, sub-family A member 1)
- Adamts6 (ADAM metallopeptidase with thrombospondin type 1 motif 6)
- Ap2b1 (adaptor-related protein complex 2, beta 1 subunit)
- Atp2a2 (ATPase, Ca++ transporting, cardiac muscle, slow twitch 2)
- Casq2 (calsequestrin 2)
- Cav1 (caveolin 1, caveolae protein)
- Cav3 (caveolin 3)
- Chga (chromogranin A)
- Ckmt2 (creatine kinase, mitochondrial 2)
- Dnah11 (dynein, axonemal, heavy chain 11)
- Dnah5 (dynein, axonemal, heavy chain 5)
- Egfr (epidermal growth factor receptor)
- Fkbp1b (FK506 binding protein 1b)
- Foxj1 (forkhead box J1)
- Gaa (glucosidase, alpha, acid)
- Gla (galactosidase, alpha)
- Hdac9 (histone deacetylase 9)
- Hey2 (hairy/enhancer-of-split related with YRPW motif 2)
- Hmga1 (high mobility group AT-hook 1)
- Hras (Hras proto-oncogene, GTPase)
- Ier3 (immediate early response 3)
- INS
- Irx4 (Iroquois homeobox 4)
- Itgb3 (integrin beta 3)
- Klf15 (Kruppel-like transcription factor 15)
- Lama4 (laminin, alpha 4)
- Lep (leptin)
- Lepr (leptin receptor)
- Lox (lysyl oxidase)
- Lrp2 (low density lipoprotein receptor-related protein 2)
- Mapk7 (mitogen-activated protein kinase 7)
- Mb (myoglobin)
- Mybpc3 (myosin binding protein C, cardiac)
- Myh6 (myosin, heavy polypeptide 6, cardiac muscle, alpha)
- Mylk3 (myosin light chain kinase 3)
- Ndst1 (N-deacetylase/N-sulfotransferase (heparan glucosaminyl) 1)
- Nos1 (nitric oxide synthase 1, neuronal)
- Nos3 (nitric oxide synthase 3, endothelial cell)
- Nppa (natriuretic peptide type A)
- Pfkm (phosphofructokinase, muscle)
- Plat (plasminogen activator, tissue)
- Plau (plasminogen activator, urokinase)
- Pkd1 (polycystin 1, transient receptor potential channel interacting)
- Ptpn11 (protein tyrosine phosphatase, non-receptor type 11)
- Robo1 (roundabout guidance receptor 1)
- Ryr2 (ryanodine receptor 2, cardiac)
- Slc8a1 (solute carrier family 8 (sodium/calcium exchanger), member 1)
- Sos1 (SOS Ras/Rac guanine nucleotide exchange factor 1)
- Tal1 (T cell acute lymphocytic leukemia 1)
- Trappc10 (trafficking protein particle complex 10)
- Trim63 (tripartite motif-containing 63)
- Ttn (titin)
- Vav2 (vav guanine nucleotide exchange factor 2)
- Vav3 (vav guanine nucleotide exchange factor 3)

Set: MP:0002625 heart left ventricle hypertrophy
